Organism: Homo sapiens
Source: TFLink, small- and large-scale evidence

Targets (41):
CCND1, SCGB1D2, PRR13, RIMBP2, SARS2, FGF2, THBS2, PRKAG2, OTX1, ZNF837, DEPP1, MRPS12, WNT5A, TNFAIP2, PPFIBP2, VEGFA, ASF1B, RERE, SERP1, NUDT6, SHANK2, PHF14, CDKN1B, EXT1, ITGB1BP1,
PEF1, CPSF3, FGF13, ING3, SH2D3C, PDGFA, PLD1, MYO1B, CHD1, EGFR, ZSCAN31, DCAF11, TBC1D10B, MMP2, VEZF1, DAPK1

Transcription factor: HOXB7 (homeobox B7)
